G57321FI
Homo sapiens, Enrichr library GlyGen Glycosylated Proteins 2022

Set type: proteins carrying a glycan
Resource: https://www.glygen.org/

Genes (59):
APOE, TFRC, GYPA, F5, LDLR, CHGA, APOC3, THBS2, PROS1, HGFAC, AHNAK, SERPIND1, AHSG, IGFBP6, APOB, KNG1, GYPB, LCAT, AZGP1, PRG2, MUC7, THBS1, VWF, CX3CL1, IL2,
MMRN1, C1RL, LAMP1, THPO, ALB, LAMP2, C4B, F2, APOF, F12, PRG4, PI16, F9, SERPING1, KLKB1, APOA4, HRG, SPN, VTN, APOH, CP, SPARCL1, SERPINA5, PLG, EPO,
PTPRC, C7, HPX, APOA1, MUC1, KRT1, DNAI3, F13B, UBE2R2
